Phenotype: Thymic hormone decreased
Species: Homo sapiens
Database: Human Phenotype Ontology gene annotations
Description: A reduction in the level of thymic horomone.
Identifier: HP:0003357
Synonyms: Decreased thymic hormone
Parent terms: is a Abnormal thymus morphology

Genes with this phenotype in their diseases (1):
- ERCC8 (ERCC excision repair 8, CSA ubiquitin ligase complex subunit): Cockayne syndrome type 1 (OMIM:216400)
